Phenotype: Renal cortical microcysts
Species: Homo sapiens
Database: Human Phenotype Ontology gene annotations
Description: Cysts of microscopic size confined to the cortex of the kidney.
Identifier: HP:0004734
Synonyms: Cortical microcysts; Multiple renal cortical microcysts; Multiple small renal cortical cysts
Parent terms: is a Renal cortical cysts

Genes with this phenotype in their diseases (5):
- INVS (inversin): nephronophthisis 2 (OMIM:602088, 3/6)
- NEK8 (NIMA related kinase 8): nephronophthisis 9 (OMIM:613824, 1/1)
- PEX1 (peroxisomal biogenesis factor 1): peroxisome biogenesis disorder 1A (Zellweger) (OMIM:214100)
- PEX2 (peroxisomal biogenesis factor 2): peroxisome biogenesis disorder 5A (Zellweger) (OMIM:614866)
- SKIC3 (SKI3 subunit of superkiller complex): trichohepatoenteric syndrome 1 (OMIM:222470)
